Valine, leucine and isoleucine degradation
Homo sapiens, miEAA, KEGG mature

microRNAs (596):
hsa-let-7a-5p, hsa-let-7b-5p, hsa-let-7e-5p, hsa-let-7f-5p, hsa-miR-1-3p, hsa-miR-100-5p, hsa-miR-101-3p, hsa-miR-106a-3p, hsa-miR-106b-5p, hsa-miR-10a-5p, hsa-miR-10b-5p, hsa-miR-1200, hsa-miR-1208, hsa-miR-122-5p, hsa-miR-1224-5p, hsa-miR-1226-3p, hsa-miR-1227-3p, hsa-miR-1228-3p, hsa-miR-1229-3p, hsa-miR-1233-5p, hsa-miR-1236-3p, hsa-miR-124-3p, hsa-miR-1244, hsa-miR-1245a, hsa-miR-1245b-3p,
hsa-miR-1250-3p, hsa-miR-1252-5p, hsa-miR-1255b-2-3p, hsa-miR-1257, hsa-miR-125a-3p, hsa-miR-125a-5p, hsa-miR-125b-5p, hsa-miR-1260b, hsa-miR-1271-3p, hsa-miR-1273h-5p, hsa-miR-1279, hsa-miR-128-3p, hsa-miR-1283, hsa-miR-1285-3p, hsa-miR-1288-5p, hsa-miR-1291, hsa-miR-1297, hsa-miR-1301-3p, hsa-miR-1304-3p, hsa-miR-1304-5p, hsa-miR-1305, hsa-miR-130a-3p, hsa-miR-130a-5p, hsa-miR-130b-3p, hsa-miR-130b-5p,
hsa-miR-1321, hsa-miR-135a-3p, hsa-miR-137-3p, hsa-miR-140-3p, hsa-miR-143-3p, hsa-miR-143-5p, hsa-miR-144-3p, hsa-miR-146a-3p, hsa-miR-1470, hsa-miR-147b-3p, hsa-miR-149-3p, hsa-miR-149-5p, hsa-miR-150-5p, hsa-miR-151a-3p, hsa-miR-152-3p, hsa-miR-155-5p, hsa-miR-15b-3p, hsa-miR-15b-5p, hsa-miR-16-5p, hsa-miR-17-5p, hsa-miR-181a-5p, hsa-miR-181b-5p, hsa-miR-181c-5p, hsa-miR-181d-5p, hsa-miR-1827,
hsa-miR-183-5p, hsa-miR-185-5p, hsa-miR-186-3p, hsa-miR-186-5p, hsa-miR-18a-5p, hsa-miR-190a-3p, hsa-miR-191-5p, hsa-miR-1910-3p, hsa-miR-1911-3p, hsa-miR-192-5p, hsa-miR-193b-3p, hsa-miR-194-3p, hsa-miR-196b-5p, hsa-miR-197-3p, hsa-miR-1976, hsa-miR-199a-3p, hsa-miR-199b-3p, hsa-miR-19a-3p, hsa-miR-19b-3p, hsa-miR-202-3p, hsa-miR-203b-3p, hsa-miR-204-5p, hsa-miR-20a-5p, hsa-miR-20b-3p, hsa-miR-20b-5p,
hsa-miR-21-5p, hsa-miR-210-3p, hsa-miR-211-3p, hsa-miR-211-5p, hsa-miR-2113, hsa-miR-214-5p, hsa-miR-215-3p, hsa-miR-215-5p, hsa-miR-216b-5p, hsa-miR-219b-3p, hsa-miR-222-5p, hsa-miR-223-5p, hsa-miR-23a-3p, hsa-miR-23b-3p, hsa-miR-23c, hsa-miR-24-3p, hsa-miR-2467-3p, hsa-miR-25-3p, hsa-miR-26a-5p, hsa-miR-26b-5p, hsa-miR-27a-3p, hsa-miR-299-3p, hsa-miR-29c-3p, hsa-miR-301a-3p, hsa-miR-301a-5p,
hsa-miR-301b-3p, hsa-miR-301b-5p, hsa-miR-302a-3p, hsa-miR-302b-3p, hsa-miR-302c-3p, hsa-miR-302d-3p, hsa-miR-302e, hsa-miR-302f, hsa-miR-3064-3p, hsa-miR-3064-5p, hsa-miR-30a-3p, hsa-miR-30b-3p, hsa-miR-30c-1-3p, hsa-miR-30c-2-3p, hsa-miR-30d-3p, hsa-miR-30e-3p, hsa-miR-3116, hsa-miR-3122, hsa-miR-3124-3p, hsa-miR-3126-3p, hsa-miR-3129-3p, hsa-miR-3129-5p, hsa-miR-3134, hsa-miR-3135b, hsa-miR-3147,
hsa-miR-3150b-3p, hsa-miR-3152-3p, hsa-miR-3153, hsa-miR-3154, hsa-miR-3159, hsa-miR-3162-5p, hsa-miR-3165, hsa-miR-3166, hsa-miR-3174, hsa-miR-3176, hsa-miR-3184-3p, hsa-miR-3187-3p, hsa-miR-3187-5p, hsa-miR-3188, hsa-miR-3190-3p, hsa-miR-3190-5p, hsa-miR-3192-5p, hsa-miR-3194-3p, hsa-miR-32-5p, hsa-miR-320a-3p, hsa-miR-320e, hsa-miR-323b-5p, hsa-miR-324-5p, hsa-miR-328-3p, hsa-miR-329-3p,
hsa-miR-335-5p, hsa-miR-339-5p, hsa-miR-33a-5p, hsa-miR-340-3p, hsa-miR-345-3p, hsa-miR-34a-5p, hsa-miR-3606-5p, hsa-miR-3612, hsa-miR-3614-5p, hsa-miR-362-3p, hsa-miR-3622a-3p, hsa-miR-3622b-3p, hsa-miR-363-3p, hsa-miR-363-5p, hsa-miR-3650, hsa-miR-3652, hsa-miR-3663-5p, hsa-miR-3664-5p, hsa-miR-3666, hsa-miR-367-3p, hsa-miR-3672, hsa-miR-3680-3p, hsa-miR-3689a-3p, hsa-miR-3689b-3p, hsa-miR-3689c,
hsa-miR-3692-3p, hsa-miR-370-3p, hsa-miR-3714, hsa-miR-372-3p, hsa-miR-373-3p, hsa-miR-374a-5p, hsa-miR-377-3p, hsa-miR-377-5p, hsa-miR-378a-3p, hsa-miR-378a-5p, hsa-miR-383-3p, hsa-miR-383-5p, hsa-miR-3910, hsa-miR-3913-5p, hsa-miR-3915, hsa-miR-3921, hsa-miR-3922-3p, hsa-miR-3926, hsa-miR-3928-3p, hsa-miR-3929, hsa-miR-3934-5p, hsa-miR-3937, hsa-miR-3941, hsa-miR-3942-3p, hsa-miR-3945,
hsa-miR-3976, hsa-miR-410-5p, hsa-miR-412-3p, hsa-miR-421, hsa-miR-4252, hsa-miR-4253, hsa-miR-4257, hsa-miR-4268, hsa-miR-4275, hsa-miR-4276, hsa-miR-4279, hsa-miR-4282, hsa-miR-4284, hsa-miR-4295, hsa-miR-4306, hsa-miR-431-5p, hsa-miR-4311, hsa-miR-4319, hsa-miR-432-3p, hsa-miR-4324, hsa-miR-4325, hsa-miR-4326, hsa-miR-4328, hsa-miR-4421, hsa-miR-4425,
hsa-miR-4430, hsa-miR-4433a-3p, hsa-miR-4434, hsa-miR-4435, hsa-miR-4438, hsa-miR-4446-5p, hsa-miR-4448, hsa-miR-4455, hsa-miR-4465, hsa-miR-4466, hsa-miR-4478, hsa-miR-4486, hsa-miR-4493, hsa-miR-450a-1-3p, hsa-miR-450b-3p, hsa-miR-4514, hsa-miR-4516, hsa-miR-4519, hsa-miR-4520-2-3p, hsa-miR-4520-3p, hsa-miR-4524b-3p, hsa-miR-4529-3p, hsa-miR-4531, hsa-miR-4534, hsa-miR-454-3p,
hsa-miR-455-3p, hsa-miR-455-5p, hsa-miR-4635, hsa-miR-4638-5p, hsa-miR-4639-3p, hsa-miR-4644, hsa-miR-4648, hsa-miR-4649-3p, hsa-miR-4649-5p, hsa-miR-4653-5p, hsa-miR-4654, hsa-miR-4662a-3p, hsa-miR-4662a-5p, hsa-miR-4667-3p, hsa-miR-4668-5p, hsa-miR-4670-3p, hsa-miR-4680-5p, hsa-miR-4684-5p, hsa-miR-4689, hsa-miR-4690-5p, hsa-miR-4692, hsa-miR-4703-3p, hsa-miR-4705, hsa-miR-4708-3p, hsa-miR-4709-3p,
hsa-miR-4714-3p, hsa-miR-4715-3p, hsa-miR-4717-5p, hsa-miR-4720-3p, hsa-miR-4722-3p, hsa-miR-4722-5p, hsa-miR-4728-5p, hsa-miR-4732-3p, hsa-miR-4733-3p, hsa-miR-4735-5p, hsa-miR-4739, hsa-miR-4740-3p, hsa-miR-4752, hsa-miR-4753-3p, hsa-miR-4753-5p, hsa-miR-4755-3p, hsa-miR-4755-5p, hsa-miR-4756-5p, hsa-miR-4764-5p, hsa-miR-4765, hsa-miR-4768-3p, hsa-miR-4768-5p, hsa-miR-4769-5p, hsa-miR-4770, hsa-miR-4772-3p,
hsa-miR-4776-3p, hsa-miR-4778-3p, hsa-miR-4784, hsa-miR-4785, hsa-miR-4786-5p, hsa-miR-4789-5p, hsa-miR-4790-3p, hsa-miR-4793-3p, hsa-miR-4794, hsa-miR-4797-5p, hsa-miR-483-3p, hsa-miR-484, hsa-miR-485-5p, hsa-miR-486-5p, hsa-miR-490-3p, hsa-miR-494-5p, hsa-miR-497-5p, hsa-miR-498-5p, hsa-miR-5000-5p, hsa-miR-5001-3p, hsa-miR-5006-3p, hsa-miR-5007-5p, hsa-miR-500b-3p, hsa-miR-5010-3p, hsa-miR-5011-5p,
hsa-miR-503-5p, hsa-miR-504-3p, hsa-miR-506-3p, hsa-miR-508-5p, hsa-miR-5087, hsa-miR-5089-5p, hsa-miR-5100, hsa-miR-511-3p, hsa-miR-516a-3p, hsa-miR-516b-3p, hsa-miR-5186, hsa-miR-5187-5p, hsa-miR-5189-5p, hsa-miR-5190, hsa-miR-5192, hsa-miR-5193, hsa-miR-5197-5p, hsa-miR-519a-3p, hsa-miR-519b-3p, hsa-miR-519c-3p, hsa-miR-519d-3p, hsa-miR-520a-3p, hsa-miR-520b-3p, hsa-miR-520c-3p, hsa-miR-520d-3p,
hsa-miR-520e-3p, hsa-miR-520f-5p, hsa-miR-532-5p, hsa-miR-544b, hsa-miR-548a-3p, hsa-miR-548ac, hsa-miR-548ae-3p, hsa-miR-548ah-3p, hsa-miR-548aj-3p, hsa-miR-548am-3p, hsa-miR-548an, hsa-miR-548aq-3p, hsa-miR-548bb-3p, hsa-miR-548c-3p, hsa-miR-548d-3p, hsa-miR-548h-3p, hsa-miR-548j-3p, hsa-miR-548n, hsa-miR-548s, hsa-miR-548x-3p, hsa-miR-548z, hsa-miR-550a-3-5p, hsa-miR-550a-5p, hsa-miR-550b-2-5p, hsa-miR-5571-5p,
hsa-miR-5582-5p, hsa-miR-5583-5p, hsa-miR-5585-3p, hsa-miR-5586-3p, hsa-miR-5589-3p, hsa-miR-561-3p, hsa-miR-561-5p, hsa-miR-562, hsa-miR-568, hsa-miR-5691, hsa-miR-5693, hsa-miR-5698, hsa-miR-5699-3p, hsa-miR-5702, hsa-miR-5703, hsa-miR-574-5p, hsa-miR-582-3p, hsa-miR-582-5p, hsa-miR-583, hsa-miR-588, hsa-miR-589-3p, hsa-miR-593-3p, hsa-miR-593-5p, hsa-miR-603, hsa-miR-606,
hsa-miR-607, hsa-miR-6072, hsa-miR-6077, hsa-miR-6086, hsa-miR-6088, hsa-miR-6089, hsa-miR-609, hsa-miR-612, hsa-miR-6131, hsa-miR-615-3p, hsa-miR-619-5p, hsa-miR-623, hsa-miR-627-3p, hsa-miR-628-5p, hsa-miR-633, hsa-miR-640, hsa-miR-6499-3p, hsa-miR-650, hsa-miR-6500-3p, hsa-miR-6504-3p, hsa-miR-6504-5p, hsa-miR-6506-3p, hsa-miR-6511a-5p, hsa-miR-6512-3p, hsa-miR-6513-5p,
hsa-miR-6514-3p, hsa-miR-6515-3p, hsa-miR-6516-5p, hsa-miR-655-5p, hsa-miR-660-3p, hsa-miR-661, hsa-miR-664a-5p, hsa-miR-665, hsa-miR-670-5p, hsa-miR-6716-5p, hsa-miR-6720-5p, hsa-miR-6721-5p, hsa-miR-6727-3p, hsa-miR-6728-5p, hsa-miR-6729-3p, hsa-miR-6729-5p, hsa-miR-6732-3p, hsa-miR-6733-5p, hsa-miR-6735-3p, hsa-miR-6739-5p, hsa-miR-6745, hsa-miR-6747-3p, hsa-miR-6747-5p, hsa-miR-6749-3p, hsa-miR-675-5p,
hsa-miR-6751-5p, hsa-miR-6752-5p, hsa-miR-6753-5p, hsa-miR-6754-3p, hsa-miR-6760-3p, hsa-miR-6760-5p, hsa-miR-6762-5p, hsa-miR-6765-3p, hsa-miR-6770-5p, hsa-miR-6772-3p, hsa-miR-6772-5p, hsa-miR-6773-3p, hsa-miR-6775-3p, hsa-miR-6776-5p, hsa-miR-6778-3p, hsa-miR-6778-5p, hsa-miR-6779-5p, hsa-miR-6780a-5p, hsa-miR-6785-5p, hsa-miR-6787-3p, hsa-miR-6788-5p, hsa-miR-6790-3p, hsa-miR-6791-3p, hsa-miR-6793-3p, hsa-miR-6794-3p,
hsa-miR-6799-5p, hsa-miR-6803-5p, hsa-miR-6805-3p, hsa-miR-6807-5p, hsa-miR-6808-5p, hsa-miR-6811-3p, hsa-miR-6816-3p, hsa-miR-6817-3p, hsa-miR-6818-3p, hsa-miR-6821-3p, hsa-miR-6827-3p, hsa-miR-6829-3p, hsa-miR-6830-5p, hsa-miR-6833-3p, hsa-miR-6833-5p, hsa-miR-6835-5p, hsa-miR-6836-3p, hsa-miR-6837-3p, hsa-miR-6842-3p, hsa-miR-6842-5p, hsa-miR-6844, hsa-miR-6845-5p, hsa-miR-6847-3p, hsa-miR-6849-3p, hsa-miR-6851-3p,
hsa-miR-6858-5p, hsa-miR-6860, hsa-miR-6862-5p, hsa-miR-6864-3p, hsa-miR-6867-5p, hsa-miR-6869-5p, hsa-miR-6870-3p, hsa-miR-6872-3p, hsa-miR-6873-3p, hsa-miR-6879-3p, hsa-miR-6881-3p, hsa-miR-6883-5p, hsa-miR-6884-5p, hsa-miR-6888-5p, hsa-miR-6889-3p, hsa-miR-6890-3p, hsa-miR-6891-3p, hsa-miR-6893-3p, hsa-miR-6893-5p, hsa-miR-6895-3p, hsa-miR-7-5p, hsa-miR-7106-5p, hsa-miR-711, hsa-miR-7110-3p, hsa-miR-7110-5p,
hsa-miR-7113-5p, hsa-miR-7151-3p, hsa-miR-7152-5p, hsa-miR-7158-3p, hsa-miR-7160-5p, hsa-miR-7161-3p, hsa-miR-7162-3p, hsa-miR-7162-5p, hsa-miR-759, hsa-miR-764, hsa-miR-766-3p, hsa-miR-769-3p, hsa-miR-769-5p, hsa-miR-7703, hsa-miR-7850-5p, hsa-miR-7851-3p, hsa-miR-7977, hsa-miR-802, hsa-miR-8055, hsa-miR-8060, hsa-miR-8063, hsa-miR-8070, hsa-miR-8075, hsa-miR-8079, hsa-miR-8082,
hsa-miR-8485, hsa-miR-873-3p, hsa-miR-873-5p, hsa-miR-877-3p, hsa-miR-877-5p, hsa-miR-887-5p, hsa-miR-890, hsa-miR-9-5p, hsa-miR-924, hsa-miR-92a-3p, hsa-miR-92b-3p, hsa-miR-93-5p, hsa-miR-936, hsa-miR-937-5p, hsa-miR-939-3p, hsa-miR-940, hsa-miR-942-5p, hsa-miR-96-5p, hsa-miR-98-5p, hsa-miR-99a-5p, hsa-miR-99b-5p
